# glc-3

Organism: Caenorhabditis elegans
Source: WormEnrichr library GO Biological Process 2018
Set type: genes annotated to a Gene Ontology biological process

Genes (23):
- lgc-12 (Ligand-Gated ion Channel)
- acr-3 (Acetylcholine receptor subunit beta-type acr-3)
- acr-5 (Acetylcholine receptor subunit alpha-type acr-5)
- acr-9 (AcetylCholine Receptor)
- lgc-15 (Neurotransmitter-gated ion-channel ligand-binding domain-containing protein)
- acr-6 (AcetylCholine Receptor)
- unc-29 (Acetylcholine receptor subunit beta-type unc-29)
- lgc-11 (Neur_chan_LBD domain-containing protein)
- tmc-1 (Transmembrane channel-like protein 1)
- acr-2 (Acetylcholine receptor subunit beta-type acr-2)
- glc-1 (Glutamate-gated chloride channel alpha)
- lgc-13 (Neurotransmitter-gated ion-channel ligand-binding domain-containing protein)
- lgc-17 (Neurotransmitter-gated ion-channel ligand-binding domain-containing protein)
- acr-8 (AcetylCholine Receptor)
- lgc-10 (Neur_chan_LBD domain-containing protein)
- lgc-16 (Neurotransmitter-gated ion-channel ligand-binding domain-containing protein)
- acr-7 (Acetylcholine receptor subunit alpha-type acr-7)
- des-2 (Acetylcholine receptor DES-2-like protein;Acetylcholine receptor subunit alpha-type des-2)
- lgc-19 (Neur_chan_memb domain-containing protein;Neurotransmitter-gated ion-channel ligand-binding domain-containing protein)
- deg-3 (Acetylcholine receptor subunit alpha-type deg-3)
- vnut-1 (Major facilitator superfamily (MFS) profile domain-containing protein)
- lgc-14 (Neurotransmitter-gated ion-channel ligand-binding domain-containing protein)
- lgc-18 (Neurotransmitter-gated ion-channel ligand-binding domain-containing protein)
